Organism: Caenorhabditis elegans
Source: Alliance of Genome Resources disease annotations
Evidence codes: IEA electronic annotation

Associated genes (2):
- lmp-1 (LAMP family protein lmp-1): implicated via orthology, IEA based on Lamp2 (Rno)
- lmp-2 (Lysosome-associated membrane glycoprotein 5): implicated via orthology, IEA based on Lamp2 (Rno)

Further genes annotated to more specific terms (4):
- cnp-2 (Calcineurin-interacting protein 2)
- C03H5.4 (Phospholipase A2)
- Y46B2A.3 (Fibrinogen C-terminal domain-containing protein)
- src-2 (Tyrosine protein-kinase src-2)

Disease: chronic conjunctivitis
Long term inflammation of the conjunctiva, caused by a variety of agents.
Identifier: DOID:2475
Parent terms: is a conjunctivitis
Child terms with annotated genes: allergic conjunctivitis (4)
